Organism: Drosophila melanogaster
Source: Alliance of Genome Resources curated wild-type expression

Genes expressed here (4):
- lush (lush): (adult stage, in situ reporter) PMID:24821794
- Or65a (Odorant receptor 65a): (adult stage, in situ reporter) PMID:20551440
- Or67d (Odorant receptor 67d): (adult stage, in situ reporter) PMID:20551440
- Or88a (Odorant receptor 88a): (adult stage, in situ reporter) PMID:20551440

Further genes annotated to more specific terms (16):
Obp84a, pros, Or47b, Ama, Obp19d, eys, Obp83b, Orco, Obp69a, Obp83a, Osi8, ATP8B, Crys, Alh, NaCP60E, lz

Structure: trichoid sensillum
A sensillum of which the external part is a seta.
Identifier: FBbt:00005184
Synonyms: sensillum trichodeum
Parent terms: is a eo-type sensillum
Child terms with annotated genes: spiracular hair (1); trichoid sensillum of antennal segment 3 (17); prothoracic tibial trichoid sensillum (1); notal microchaeta (1); mesothoracic tibial trichoid sensillum (1); metathoracic tibial trichoid sensillum (1)
